Organism: Homo sapiens
Source: Harmonizome dataset DepMap CRISPR Gene Dependency
Set type: cell line
Association: gene-cell line associations by sensitivity of cell line to gene knockdown
Measurement: relative cell proliferation

Genes (162):
SPPL3, ESR1, NFIX, HERC4, CD46, REXO1, SLC39A9, AP2A1, GORASP2, NACC1, TM9SF2, B3GNT2, ARL4C, FRG1, FRA10AC1, DDX39A, MCTS1, TUT7, STYX, DND1, CLUH, LSM1, KAT6A, ARHGAP29, UGT2B7,
USB1, PIGK, CSNK2A1, RIC8A, GLS, HSPA4, ASB14, TTC5, SLC35A3, SKIC3, GTF2H5, SKIC2, DOT1L, KLF13, PAX8, FCHO2, CD55, CNOT4, FHL2, GIGYF2, XPO4, OR51A4, ZNF141, NCOA5, WT1,
NONO, PPP1R35, ASPM, DIS3L, EIF3K, NSRP1, ASH1L, NEDD4L, TAF11, NUP42, ANKRD17, NCOR1, HBS1L, EXOC2, PLA2G12B, CFDP1, ERBB3, CARNMT1, SERPINB6, SPTLC2, HEATR6, WDR4, ATG16L2, RAPGEF3, UAP1,
GNAQ, ZNF443, SECISBP2, IL17C, CEP85, CEP350, ATXN7L3, BRPF1, MGAT2, OR1L1, MGAT1, EDC4, KCTD5, ANAPC13, TMEM41B, FYB2, CPAP, NSMCE4A, PMEPA1, ZCCHC2, CAB39, NUP37, DIAPH1, RIF1, ENDOG,
MBNL1, PIGT, UGP2, ATAD3B, SCAF1, PITRM1, CXCL6, CPSF7, ANKRD28, CKAP2L, CISD3, GLRX3, PGM3, HOXB4, LEMD3, PDE12, CCL28, LUC7L2, CLEC4M, EIF3L, MSL2, HSP90AA1, TNFRSF1A, RBM12, NUP188,
ERBB2, PDLIM7, TRMT1, CCDC12, CHD8, KLHL21, MTF1, APPL2, CNOT11, GPR62, AMN, TRNAU1AP, PNMA6A, CYP4F3, AMBRA1, FOXK1, CDC50A, TEDC1, CPEB3, COG4, SCAF4, DCP2, GATB, TP53TG5, DOLK,
BCL10, CEP43, TFPT, AGGF1, GHDC, KRTAP3-3, NOL3, CMC1, CBX4, STXBP3, TIA1, TUBD1

Gene list: PEO1
Link: https://depmap.org/portal/cell_line/ACH-001630
